Organism: Mus musculus
Source: miEAA, GO Annotations indirect mature

microRNAs (3):
mmu-miR-218-5p, mmu-miR-30e-5p, mmu-let-7b-5p

microRNA set: regulation of extrathymic T cell differentiation (GO:0033082)
